GO term: retrotransposition
Species: Mus musculus
Database: Gene Ontology annotations
Description: A type of transposition in which a transposable element (transposon) copies and pastes itself into a different genomic location by transcription and convertsion of the transcribed RNA back into DNA through reverse transcription.
Identifier: GO:0032197
Synonyms: Class I transposition; retrotransposon transposition; RNA-mediated transposition; transposition via RNA intermediate; transposition, RNA-mediated
Parent terms: is a transposition
Aspect: biological process
Evidence codes: IBA biological aspect of ancestor; IMP mutant phenotype

Genes annotated directly (2):
- Trex1 (three prime repair exonuclease 1): acts upstream of or within, IMP PMID:28835460
- L1td1 (LINE-1 type transposase domain containing 1): involved in, IBA
